Organism: Gallus gallus
Source: Gene Ontology annotations
Aspect: biological process
Evidence codes: IEA electronic annotation

Genes annotated directly: involved in, IEA (6):
CHRD, KBTBD8, PEF1, PDCD6, NOLC1, LRP6

Further genes annotated to more specific terms (2):
- GSC (goosecoid homeobox)
- SOX9 (SRY-box 9)

GO term: neural crest formation
The formation of the specialized region of ectoderm between the neural ectoderm (neural plate) and non-neural ectoderm. The neural crest gives rise to the neural crest cells that migrate away from this region as neural tube formation proceeds.
Identifier: GO:0014029
Parent terms: is a epithelial to mesenchymal transition; is a anatomical structure formation involved in morphogenesis; part of chordate embryonic development
Child terms with annotated genes: neural crest cell fate commitment (2)
